# Lipofibroblast Cell Of ureter - Ureter

Organism: Homo sapiens
Source: Enrichr library HuBMAP ASCTplusB augmented 2022
Set type: marker genes of a cell type
Resource: https://hubmapconsortium.github.io/ccf-asct-reporter/

Genes (102):
- PILRA (paired immunoglobin like type 2 receptor alpha)
- RP11-270B14.1
- RP11-270C12.3
- RP11-270F18.2
- RP11-270L13.1
- RP11-270M14.1
- RP11-271C24.3
- RP11-271K11.1
- RP11-271K11.5
- RP11-271K11.6
- RP11-272G22.1
- RP11-272G22.2
- RP11-272G22.3
- RP11-272J7.6
- RP11-272L13.2
- RP11-272L13.4
- RP11-272M24.2
- RP11-272P10.3
- RP11-273P3.1
- RP11-274B18.3
- RP11-274B21.1
- RP11-274B21.12
- RP11-274B21.13
- RP11-274B21.2
- RP11-274B21.3
- RP11-274B21.4
- RP11-274B21.5
- RP11-274E6.1
- RP11-274E7.1
- RP11-274E7.2
- RP11-274J15.2
- RP11-281B1.2
- RP11-281H11.2
- RP11-281J9.1
- RP11-281O15.2
- RP11-281O15.5
- RP11-281O15.7
- RP11-281P11.1
- RP11-282M16.1
- RP11-282M24.1
- RP11-283C24.2
- RP11-284B18.3
- RP11-284H12.1
- RP11-284L19.1
- RP11-285A15.1
- RP11-285M22.2
- RP11-286B5.1
- RP11-286H14.1
- RP11-286H14.2
- RP11-286H14.4
- RP11-286N22.8
- RP11-287D1.3
- RP11-287F9.1
- RP11-287J9.1
- RP11-288C17.1
- RP11-288C17.3
- RP11-288D15.1
- RP11-288E14.2
- RP11-288G3.3
- RP11-288G3.4
- RP11-288H12.3
- RP11-288K12.1
- RP11-289A15.1
- RP11-289E15.1
- RP11-289I10.2
- RP11-289I10.3
- RP11-289K10.1
- RP11-28B23.1
- RP11-28O3.1
- RP11-28P17.3
- RP11-290D2.5
- RP11-290H9.2
- RP11-290I21.2
- RP11-290L1.4
- RP11-290L1.6
- RP11-290L1.7
- RP11-290L7.3
- RP11-290L7.5
- RP11-290O12.1
- RP11-290P14.2
- RP11-291C6.1
- RP11-291H24.1
- RP11-291L19.1
- RP11-291L22.9
- RP11-291O7.1
- RP11-292B8.2
- RP11-292I17.1
- RP11-292K15.1
- RP11-292K15.2
- RP11-293A21.2
- RP11-293B20.2
- RP11-293B7.1
- RP11-293D9.2
- RP11-293F5.8
- RP11-293G6__B.8
- RP11-293I14.2
- RP11-293K19.1
- RP11-294C11.1
- RP11-294C11.10
- RP11-294C11.11
- RP11-294C11.3
- SLPI (secretory leukocyte peptidase inhibitor)
